Dactylopius coccus: curated Gene Ontology annotations
Source: UniProt-GOA
Evidence codes: EXP inferred from experiment; IDA direct assay

metabolic process (biological process, GO:0008152)
- UTG2 (UDP-glucosyltransferase 2): involved in, IDA PMID:29215010

endoplasmic reticulum (cellular component, GO:0005783)
- UTG2: located in, IDA PMID:29215010

endoplasmic reticulum membrane (cellular component, GO:0005789)
- UTG2: located in, EXP PMID:29215010

UDP-glucosyltransferase activity (molecular function, GO:0035251)
- UTG2: enables, IDA PMID:29215010
